Organism: Homo sapiens
Source: miEAA, miRPathDB GO Biological process mature

microRNAs (2):
- hsa-miR-29b-1-5p
- hsa-miR-196b-5p

microRNA set: negative regulation of endoplasmic reticulum unfolded protein response
